Organism: Homo sapiens
Source: Probes & Drugs

Targets (4):
- AVPR1A (arginine vasopressin receptor 1A): antagonist; biochemical pActivity 5.1
- AVPR2 (arginine vasopressin receptor 2): antagonist; biochemical pActivity 4.5
- OXTR (oxytocin receptor): antagonist; biochemical pActivity 6.8
- AVPR1B (arginine vasopressin receptor 1B): biochemical pActivity 6.36

Compound: OPC 21268
